Organism: Xenopus tropicalis
Source: Alliance of Genome Resources disease annotations
Evidence codes: IEA electronic annotation

Associated genes (1):
- pan2 (poly(A) specific ribonuclease subunit PAN2): implicated via orthology, IEA based on PAN2 (Hsa)

Disease: developmental delay with variable cardiac and renal congenital anomalies and dysmorphic facies
An autosomal recessive intellectual developmental disorder characterized by congenital anomalies that mainly affect the cardiac and/or renal systems, dysmorphic craniofacial features apparent from birth, and mild to moderate neurodevelopmental delay, usually with hypotonia, delayed walking, impaired intellectual development, and poor speech acquisition, that has material basis in homozygous mutation in the PAN2 gene on chromosome 12q13.
Identifier: DOID:0070712
Synonyms: DEDCRF; DEVELOPMENTAL DELAY WITH VARIABLE CARDIAC AND RENAL CONGENITAL ANOMALIES AND DYSMORPHIC FACIES
Parent terms: is a autosomal recessive intellectual developmental disorder
